# DICHLOROBENZYL ALCOHOL

Organism: Homo sapiens
Source: Probes & Drugs

Targets (14):
- SCN1B (sodium voltage-gated channel beta subunit 1): antagonist
- SCN10A (sodium voltage-gated channel alpha subunit 10): blocker; drug target
- SCN7A (sodium voltage-gated channel alpha subunit 7): blocker; drug target
- SCN3B (sodium voltage-gated channel beta subunit 3): antagonist
- SCN3A (sodium voltage-gated channel alpha subunit 3): blocker; drug target
- SCN4A (sodium voltage-gated channel alpha subunit 4): blocker; drug target
- SCN5A (sodium voltage-gated channel alpha subunit 5): blocker; drug target
- SCN8A (sodium voltage-gated channel alpha subunit 8): blocker; drug target
- SCN11A (sodium voltage-gated channel alpha subunit 11): blocker; drug target
- SCN1A (sodium voltage-gated channel alpha subunit 1): blocker; drug target
- SCN2A (sodium voltage-gated channel alpha subunit 2): blocker; drug target
- SCN4B (sodium voltage-gated channel beta subunit 4): antagonist
- SCN9A (sodium voltage-gated channel alpha subunit 9): blocker; drug target
- SCN2B (sodium voltage-gated channel beta subunit 2): antagonist
